Organism: Caenorhabditis elegans
Source: Gene Ontology annotations
Aspect: biological process
Evidence codes: IBA biological aspect of ancestor; IEA electronic annotation

Genes annotated directly (2):
- C32F10.8 (alanine transaminase): involved in, IEA
- T09B4.8 (Alanine--glyoxylate aminotransferase 2, mitochondrial): involved in, IBA

GO term: L-alanine catabolic process
The chemical reactions and pathways resulting in the breakdown of L-alanine.
Identifier: GO:0042853
Synonyms: L-alanine breakdown; L-alanine catabolism; L-alanine degradation
Parent terms: is a amino acid catabolic process; is a proteinogenic amino acid catabolic process
